Gene set: Cholecystitis
Species: Homo sapiens
Database: Enrichr library GeDiPNet 2023
Set type: genes associated with a disease
Resource: http://gedipnet.bicnirrh.res.in/

Genes (16):
- ABCB4 (ATP binding cassette subfamily B member 4)
- ACVRL1 (activin A receptor like type 1)
- ALDOA (aldolase, fructose-bisphosphate A)
- ARSA (arylsulfatase A)
- BPGM (bisphosphoglycerate mutase)
- ENG (endoglin)
- F5 (coagulation factor V)
- GDF2 (growth differentiation factor 2)
- GPI (glucose-6-phosphate isomerase)
- HK1 (hexokinase 1)
- JAK2 (Janus kinase 2)
- PKLR (pyruvate kinase L/R)
- PNPLA2 (patatin like domain 2, triacylglycerol lipase)
- PSAP (prosaposin)
- SMAD4 (SMAD family member 4)
- TPI1 (triosephosphate isomerase 1)
